Organism: Homo sapiens
Source: DGIdb

Targets (5):
- RPS6KA1 (ribosomal protein S6 kinase A1): inhibitor; GuideToPharmacology
- CHEK2 (checkpoint kinase 2): inhibitor; ChEMBL, GuideToPharmacology
- MYC (MYC proto-oncogene, bHLH transcription factor): CIViC
- CHEK1 (checkpoint kinase 1): inhibitor; CIViC, ChEMBL, GuideToPharmacology, TTD
- PIK3CA (phosphatidylinositol-4,5-bisphosphate 3-kinase catalytic subunit alpha): JAX-CKB

Compound: PREXASERTIB
